Pancreas
Mus musculus, miEAA, Published specific tissue precursor

microRNAs (30):
mmu-mir-7a-2 mmu-mir-216a mmu-mir-193a mmu-mir-34a mmu-mir-101c mmu-mir-1192 mmu-mir-6968 mmu-mir-26a-1 mmu-mir-7b mmu-mir-200b mmu-mir-574 mmu-mir-802 mmu-mir-6969 mmu-mir-6392 mmu-mir-26a-2 mmu-mir-672 mmu-mir-375 mmu-mir-184 mmu-mir-96 mmu-mir-148a mmu-mir-200a mmu-mir-491 mmu-mir-6921 mmu-mir-676 mmu-mir-6546
mmu-mir-7076 mmu-mir-345 mmu-mir-217 mmu-mir-200c mmu-mir-152
